# IRF9 (interferon regulatory factor 9)

Organism: Homo sapiens
Source: DoRothEA
Confidence scale: A (highest, curated) to E (lowest, predicted from motifs or co-expression)

Confidence B, negative mode of regulation (1):
- IL27 (interleukin 27)

Confidence B, positive mode of regulation (11):
MX1, ADAR, IRF7, IFIT3, RSAD2, PML, SAMD9L, OAS3, KSR1, OAS2, ISG15
